clathrin-coated vesicle membrane
Aspergillus nidulans FGSC A4, Gene Ontology annotations

The lipid bilayer surrounding a clathrin-coated vesicle.

Identifier: GO:0030665
Parent terms: is a coated vesicle membrane; part of clathrin-coated vesicle
Child terms with annotated genes: trans-Golgi network transport vesicle membrane (7); clathrin vesicle coat (12); clathrin-coated endocytic vesicle membrane (3)
Aspect: cellular component
Evidence codes: IEA electronic annotation

Genes annotated directly (2):
- ANIA_08795 (AP-1 complex subunit mu): located in, IEA
- ANIA_07682 (AP-1 complex subunit sigma): located in, IEA

Further genes annotated to more specific terms (10):
ANIA_02050, ANIA_03029, ANIA_03696, ANIA_03821, ANIA_04207, ANIA_04463, ANIA_05950, ANIA_07016, ANIA_07741, aps2
